Organism: Homo sapiens
Source: Enrichr library Rare Diseases AutoRIF Gene Lists
Set type: genes associated with a disease
Resource: https://amp.pharm.mssm.edu/geneshot/

Genes (164):
ABCB1 ABO ACE ACR AFP AGA AMT ANG APC ARC AVIL BAD BAG6 BAX BCL2 BCR BID BOLL BRAF C3 C5 CARS1 CASP3 CASP8 CAST
CCL11 CCL17 CCL2 CCL22 CCL27 CCL5 CCR4 CD14 CD19 CD1A CD28 CD34 CD4 CD40 CD68 CD69 CD80 CD86 CFP CHIA CRP CSF3R CXCL10 CXCR3 CYP2B6
CYP2C19 CYP2C9 CYP2D6 CYP3A4 CYP3A5 DAO DLST DMPK DSG3 EGF EGFR EMB EPHX1 EZH2 FAS FASLG FOXP3 FPR1 G6PD GAN GNLY GSTM1 GSTP1 GZMB HBA1
HIRA HLA-A HLA-B HLA-C HLA-DQA1 HLA-DQB1 HLA-DRB1 HLA-E HMGB1 HP IDS IFNG IKZF1 IL10 IL13 IL15 IL17C IL18 IL4 IL4R IL6 ITCH IVD KIT KLF4
KRT12 KRT3 KRT5 KY LARS1 LAT LEPR LTA MAL MALL MARCO MARS1 MIP MKI67 MMP2 MMP9 MPO MUC16 MUC5AC NANOG NAT2 NAV1 NFKBIZ NMS NOS2
OTC PALM PAX6 PCNA PDCD1 PIP PNP POLE POMC PPL PSORS1C1 PTGER3 PTGER4 PTGS2 REN RHO RIPK3 SARS1 SCD SCN1A SMPD1 SMS SOX2 SRI STAR
STH STS TG TGFB1 TLE5 TLR3 TNF TNFSF10 TOX TRAF3IP2 UBC UGT1A1 URAHP VEGFA

Gene list: Stevens-Johnson syndrome
